Organism: Homo sapiens
Source: Harmonizome dataset Phosphosite Textmining Biological Term Annotations
Set type: biological term
Association: protein-biological term associations by occurrence of biological term in abstracts of publications describing phosphosite on protein
Measurement: association by text-mining

Genes (130):
GSK3B, CTNNB1, SERPINB5, STAT5B, CREB1, RAF1, SDC1, STAT1, RPS6, BAD, HDGF, CRYAB, MTOR, DPM1, DOK2, LGALS3, STAT3, EIF4EBP1, NOS3, PRKAA1, PFN1, PML, MAP2K2, TP53, PTEN,
PRKCB, SERPINF1, SRC, HIF1A, AQP1, EPHA2, BIRC5, RB1, CAV1, CSF2RB, HDAC7, MAPKAPK2, RGCC, PAK2, CUL5, FOXO1, PIK3R1, JUN, TEK, DGKA, CDH5, NFKBIA, CDK1, MYL12B, NRP1,
TRIM28, IGF1R, CHUK, EGFR, MAP2K1, PECAM1, PDPK1, EIF4E, PTPN11, RPS6KA1, FLT1, IKBKB, CDKN1A, MAPK1, F3, MAPK14, BRAF, HNRNPL, PDZK1, VASP, GSK3A, IRS1, FOXA2, SDC4, GIT1,
ARHGDIA, MAF, EPHB1, ACACA, MAPK3, AKT1, JAK2, GMFG, RUNX2, S1PR1, PTK2B, HDAC5, RUNX1, AKT2, EPAS1, ATF1, DCC, EIF2S1, PTPN6, RTKN, TSC1, FLT4, CCND1, ID1, STK3,
EFNB1, ANXA2, ITGB1, AMOTL2, RELA, EPHB2, PRKD1, PAK1, CIB1, RRAS, CBL, RPS6KB1, ITGB5, SP1, LATS1, STAT5A, STK4, MDM2, PTK2, HSPB1, NDRG1, SIAH2, KDR, YAP1, ENG,
PLCG1, PFKFB3, MMP14, SP3, G6PD

Gene set: angiogenesis
Blood vessel formation when new vessels emerge from the proliferation of pre-existing blood vessels. (Gene Ontology, GO_0001525)
